esophagus basal epithelium
Mus musculus, Alliance of Genome Resources curated wild-type expression

Identifier: EMAPA:35321
Parent terms: is a esophagus epithelium
Aspect: anatomical structure

Genes expressed here (8):
- Adh7 (alcohol dehydrogenase 7 (class IV), mu or sigma polypeptide): (TS28, RNA in situ) PMID:8892527
- Krt5 (keratin 5): (TS28, immunohistochemistry) PMID:25038042
- Loricrin (loricrin cornified envelope precursor protein): (TS28, immunohistochemistry) PMID:25038042
- Rnaseh2a (ribonuclease H2, large subunit): (TS28, immunohistochemistry) PMID:22579044
- Rnaseh2b (ribonuclease H2, subunit B): (TS28, immunohistochemistry) PMID:22579044
- Rnaseh2c (ribonuclease H2, subunit C): (TS28, immunohistochemistry) PMID:22579044
- Sox9 (SRY (sex determining region Y)-box 9): (TS27, immunohistochemistry) PMID:20138038
- Tcf7l1 (transcription factor 7 like 1 (T cell specific, HMG box)): (TS28, immunohistochemistry) PMID:25038042; (TS28, knock-in reporter) PMID:25038042
